Organism: Mus musculus
Source: Gene Ontology annotations
Aspect: molecular function
Evidence codes: IBA biological aspect of ancestor; IDA direct assay; IEA electronic annotation; ISO sequence orthology

Genes annotated directly (2):
- Nudt1 (nudix hydrolase 1): enables, IDA PMID:7592783; IEA; IBA; ISO
- Nudt15 (nudix hydrolase 15): enables, IDA PMID:12767940; IBA; IEA; ISO

GO term: 8-oxo-7,8-dihydroguanosine triphosphate pyrophosphatase activity
Catalysis of the reaction: 8-oxo-7,8-dihydroguanosine triphosphate (8-oxo-GTP) + H2O = 8-oxo-7,8-dihydroguanosine diphosphate (8-oxo-GDP) + phosphate. 8-oxo-7,8-dihydroguanosine triphosphate (8-oxo-GTP) is the oxidised form of the free guanine nucleotide and can act as a potent mutagenic substrate for transcription.
Identifier: GO:0008413
Synonyms: 7,8-dihydro-8-oxoguanine-triphosphatase activity; 8-oxo-7,8-dihydroguanine triphosphatase activity; 8-oxo-7,8-dihydroguanosine triphosphatase activity; 8-oxo-GTPase activity
Parent terms: is a nucleoside triphosphate diphosphatase activity
